microRNA set: CGGCUGU
Species: Homo sapiens
Database: miEAA, miRBase Seed family mature

microRNAs (1):
- hsa-miR-11400
